# histone H3R2 demethylase activity

Organism: Canis lupus familiaris
Source: Gene Ontology annotations
Aspect: molecular function
Evidence codes: IEA electronic annotation

Catalysis of the removal of the methyl group from a modified arginine residue at position 2 of the histone H3 protein. This is a dioxygenase reaction that is dependent on Fe(II) and 2-oxoglutarate.

Genes annotated directly (1):
- JMJD6 (jumonji domain containing 6, arginine demethylase and lysine hydroxylase): enables, IEA

Identifier: GO:0033746
Synonyms: histone demethylase activity (H3-R2 specific); histone H3-methyl-arginine-2 demethylase activity; histone H3-R2 demethylase activity; histone H3R2me demethylase activity
Parent terms: is a 2-oxoglutarate-dependent dioxygenase activity; is a histone H3 demethylase activity
